Organism: Homo sapiens
Source: GenCC gene-disease validity submissions

Genes (1):
- GNAT1 (G protein subunit alpha transducin 1): strong (autosomal dominant, Labcorp Genetics (formerly Invitae)) PMID:8673138 PMID:11095744; definitive (autosomal dominant, G2P) PMID:17584859 PMID:29850563; strong (autosomal dominant, PanelApp Australia) PMID:8673138 PMID:11095744

Disease: congenital stationary night blindness autosomal dominant 3
Identifier: MONDO:0012497
